gastric tubular adenocarcinoma
Homo sapiens, Alliance of Genome Resources disease annotations

Identifier: DOID:6595
Synonyms: tubular adenocarcinoma of stomach
Parent terms: is a gastric adenocarcinoma; is a tubular adenocarcinoma
Evidence codes: IEP expression pattern

Associated genes (2):
- GLI1 (GLI family zinc finger 1): marker, IEP PMID:17259107
- SMO (smoothened, frizzled class receptor): marker, IEP PMID:17259107
